regulation of secretion
Nakaseomyces glabratus CBS 138, Gene Ontology annotations

Any process that modulates the frequency, rate or extent of the controlled release of a substance from a cell or a tissue.

Identifier: GO:0051046
Parent terms: is a regulation of transport
Regulates: regulates secretion
Child terms with annotated genes: positive regulation of secretion (2); regulation of secretion by cell (3)
Aspect: biological process
Evidence codes: IEA electronic annotation

Genes annotated directly (3):
- CAGL0E03476g: acts upstream of or within, IEA
- CAGL0D03168g: acts upstream of or within, IEA
- CAGL0G09020g: acts upstream of or within, IEA

Further genes annotated to more specific terms (3):
CAGL0C02453g CAGL0F05269g CBK1
